Organism: Homo sapiens
Source: ChEA3, Enrichr query co-occurrence library
Content: the 300 genes that most often appear with the factor in gene lists submitted for enrichment analysis

Co-occurring genes (299):
FOS EGR1 CDKN1A AURKB BHLHE40 HOOK2 THBS1 KLF4 ICAM1 SERPINE1 CD44 NCOA3 MYC CEBPB RUNX1 PRNP TGM2 TGFBI PTGS2 PXDN JUN FOSL2 PLAUR DDR2 EGR2
VEGFA CCND1 PLAU DLEC1 IER3 ATF3 TINAGL1 CCL2 STAT1 TNC PTP4A3 FN1 JUNB SMAD3 TIMP1 CXXC1 SGK1 CYP1B1 PPARG HBEGF CXCL10 LGALS3 IRF1 DUSP6 COL1A1
PRDM1 TNFAIP3 DDIT4 HMOX1 NDRG1 SERPINB8 DUSP12 STAT3 SDC4 LIF FOSL1 GADD45B SOCS3 GDF15 CCND2 CAV1 EPAS1 PTGS1 BCL3 AHR CELSR1 MT2A CSTB EGFR CCN2
GBP2 ERRFI1 NUPR1 CHEK2 ANPEP SMAD7 TIMP3 IL6 NOTCH1 CEBPD VSIG2 ID2 EMP1 INHBA LRIG1 LMNA ANXA2 ABCA1 RUNX2 PMEPA1 MMP2 C3 FANCA IL1RN TXNIP
VCAN IGFBP3 UPP1 SDC1 SOX4 S100A6 ADM LGALS1 SMIM29 FZR1 HIF1A IL1B DUSP5 MET MAFB ETS2 NR4A1 GSN HOOK1 NFKB1 SPHK1 IL1R1 NFIL3 NT5E MYOF
THBD KLF5 TNFRSF12A SYNPO PHLDA1 AHNAK SERPINE2 MMP9 ITGA5 PFKFB3 SOX9 NR4A2 CD9 FHL2 ID3 EDN1 ETS1 NFKBIA FASN SPARC HHAT PKN1 NEDD9 PDPK1 MRTFA
MGLL SLC7A5 ACTN1 CLU S100A10 ID1 PCDHB16 CXCR4 DAB2 CD82 LOXL2 CEBPA MYLK POLR1G RARA PTGER4 COL5A1 TRIB1 CNTN1 CCN1 BCL6 DUSP4 ACTA2 F2R ANXA1
ITM2C ESR1 TNFAIP2 ZFP36 IRF8 LONP1 SLC16A3 RRM2 SLC2A1 RGS2 FGFR1 EPHA2 TIMP2 GATA3 TRAF3 MAF GPX3 CD14 BTG2 ANGPTL4 PLPPR3 CA2 P4HA2 TGFB1 VIM
DPP4 CDKN2B CXCL12 ITGA3 ZFP36L1 LTBP3 PAPSS2 TNS1 NIBAN1 PLK2 SLC7A11 CAPG NQO1 MAFF IGF1 TLR4 TNFRSF1B PROCR CTSH MXD1 LITAF MME HTRA1 NNMT ALCAM
PTGES NRP1 AKR1B1 MLF2 ABCC3 RXRA FLNB CSF1 RORA TCF7L2 CTSB HSPB1 CTDSP2 S100A4 S100A11 IGFBP4 BCL2 GADD45A CCL5 ST3GAL1 PRKCD RGS16 CASP1 IFIT3 MICAL2
DPYSL2 LOX IGFBP5 PRKCSH SOAT2 DNPEP PDGFB GAS6 TGFBR2 MYB FADS1 PXMP2 TOP2A SULF2 SEMA7A EGR3 FBN1 FOSB IFIT2 CTSS NR3C1 ITGA6 CRISPLD2 SOCS1 FSCN1
LAMB3 AXL KLF6 HMGA1 GPNMB MELTF LDLR CXCL8 TNFSF10 ATP1B1 BIRC3 CITED2 VCAM1 HNF4A COL1A2 GATD3 NIBAN2 TRIB3 TLR2 LPL MMP14 MKI67 GLRX KRT18

Transcription factor: VDR (vitamin D receptor)
